Relations of Homo sapiens TRAF6 in MSigDB transcription factor motif sets, through Pathway Commons

TRAF6 has its expression controlled by AR; NR3C1; STAT5A.